Structure: MSaapapp
Species: Caenorhabditis elegans
Database: WormBase anatomy annotations
Description: embryonic cell
Identifier: WBbt:0006635
Parent terms: is a embryonic cell

Genes expressed here (5):
- elt-6 (Transcription factor elt-6): WBPaper00040986; WBPaper00004833
- egl-18 (Putative transcription factor egl-18): WBPaper00004833
- rad-54.L2 (Helicase ARIP4;Helicase ATP-binding domain-containing protein): WBPaper00040986
- R144.3 (C2H2-type domain-containing protein): WBPaper00040986
- pal-1 (Homeobox protein pal-1): WBPaper00040986
